# PPP1R12A-AS1

Organism: Homo sapiens
Source: Enrichr library lncHUB lncRNA Co-Expression
Set type: genes whose expression correlates most with the named gene across public RNA-seq samples
Resource: https://amp.pharm.mssm.edu/lnchub/

Genes (100):
LYRM7 ROCK1 FAN1 ARID4A PPP1R12A STON1 TMEM245 ZNF510 KCNMA1 STON1-GTF2A1L FPGT-TNNI3K RAB23 CNN1 VCL TEAD1 SBF2 SLMAP KIAA1143 SMTN SYNPO2 ACTG2 JPH2 MYOCD DPP8 PLN
SORBS1 SMAD4 ZYG11B MSRB3 SVIL UBR1 FYCO1 TSPAN2 RNF38 PIK3C2A C3orf70 FBXL17 KCNMB1 IGSF9B RAB9B SPOP PRUNE2 PJA2 NDE1 PRICKLE2 RABGAP1 FBXL22 PPM1L PKD2L2 CACNA1C
CSRP1 JMY NEXN TOM1L2 LPP ADCY5 PGM5 SCAPER CCSER2 HECTD4 DIXDC1 ASB2 CREBRF TOR1AIP1 FOXN3 CLIP1 MAP3K20 SYNM PURA FAM13B SOS2 CFL2 SERINC4 MYH11 ERCC6L2
FUBP3 FLNA SETBP1 FBXO30 NIBAN1 IRAG1 FERMT2 PTPN11 DACT3 HCFC2 CALD1 TNS1 ZFP91-CNTF MYLK ZXDA KRABD2 LMOD1 ZMYND11 BBX UBR3 PPP1R12B ITPR1 ZCWPW2 EPM2A EML1
